Organism: Mus musculus
Source: Alliance of Genome Resources disease annotations
Evidence codes: IEA electronic annotation; TAS traceable author statement

Associated genes (1):
- Gba1 (glucosylceramidase beta 1): implicated, TAS (Gba1<tm2Karl>) PMID:17954912; TAS (Gba1<tm1Nsb>) PMID:1594045 | implicated via orthology, IEA based on GBA1 (Hsa)

Disease: Gaucher's disease type II
A Gaucher's disease characterized by rapid neurologic deterioration with cranial nerve and extrapyramidal tract involvement that has material basis in homozygous or compound heterozygous mutation in the GBA1 gene on chromosome 1q22.
Identifier: DOID:0110958
Synonyms: acute cerebral Gaucher disease; acute neuronopathic Gaucher disease; Gaucher disease, acute neuronopathic type; Gaucher disease type 2; Gaucher disease, type II; GD2
Parent terms: is a Gaucher's disease
